Thymoma childhood
Homo sapiens, Enrichr library Rare Diseases AutoRIF Gene Lists

Set type: genes associated with a disease
Resource: https://amp.pharm.mssm.edu/geneshot/

Genes (15):
- CEACAM5 (CEA cell adhesion molecule 5)
- PIP (prolactin induced protein)
- HLA-B (major histocompatibility complex, class I, B)
- RHO (rhodopsin)
- MUSK (muscle associated receptor tyrosine kinase)
- CD4 (CD4 molecule)
- GDA (guanine deaminase)
- PPP2R5C (protein phosphatase 2 regulatory subunit B'gamma)
- OMG (oligodendrocyte myelin glycoprotein)
- TEC (tec protein tyrosine kinase)
- PPP2R5B (protein phosphatase 2 regulatory subunit B'beta)
- CKAP4 (cytoskeleton associated protein 4)
- PPP2R5D (protein phosphatase 2 regulatory subunit B'delta)
- CD5 (CD5 molecule)
- TRIO (trio Rho guanine nucleotide exchange factor)
